GO term: latrotoxin receptor activity
Species: Mus musculus
Database: Gene Ontology annotations
Description: Combining with alpha-latrotoxin, a potent presynaptic neurotoxin, and transmitting the signal from one side of the membrane to the other to initiate a change in cell activity.
Identifier: GO:0016524
Parent terms: is a transmembrane signaling receptor activity
Aspect: molecular function
Evidence codes: IBA biological aspect of ancestor; ISO sequence orthology; ISS sequence or structural similarity

Genes annotated directly (1):
- Adgrl1 (adhesion G protein-coupled receptor L1): enables, ISS; IBA; ISO
